# localization within membrane

Organism: Candida tropicalis MYA-3404
Source: Gene Ontology annotations
Aspect: biological process
Evidence codes: IEA electronic annotation

Any process in which a substance or cellular entity, such as a protein complex or organelle, is transported to, and/or maintained in, a specific location within a membrane.

Genes annotated directly (2):
- ERG1 (squalene monooxygenase): acts upstream of or within, IEA
- IPT1 (inositolphosphotransferase): acts upstream of or within, IEA

Further genes annotated to more specific terms (17):
CTRG_02800, SRP54, ERG6, PIKA, KAR2, CTRG_06066, SAM51, SEC18, SRP101, ACT1, ERG11, CTRG_04600, CTRG_05632, SEC4, SEC65, CTRG_04960, CTRG_00310

Identifier: GO:0051668
Synonyms: establishment and maintenance of localization in membrane; establishment and maintenance of position in membrane; localisation within membrane; localization to membrane
Parent terms: is a cellular localization
Child terms with annotated genes: membrane raft localization (3); protein localization to membrane (2); establishment of protein localization to membrane (13); vesicle-mediated transport to the plasma membrane (3)
